Disease: Perinatal depression in mother
Species: Homo sapiens
Database: DisGeNET, all sources
UMLS: C4284586
Class: Mental or Behavioral Dysfunction

Score below 0.1, mostly text-mined (15):
AVP BDNF CRHR1 CRP ESR1 NR3C1 IL1B NPPA OXTR SERPINE1 SCD TP63 RAI1 IL37 IL33
